# CCC complex

Organism: Homo sapiens
Source: HGNC gene groups

References: PMID:25355947.

Members (10):
- CCDC22 (CCC complex scaffolding subunit CCDC22)
- CCDC93 (CCC complex scaffolding subunit CCDC93)
- COMMD1 (copper metabolism domain containing 1)
- COMMD10 (COMM domain containing 10)
- COMMD3 (COMM domain containing 3)
- COMMD4 (COMM domain containing 4)
- COMMD6 (COMM domain containing 6)
- COMMD7 (COMM domain containing 7)
- COMMD8 (COMM domain containing 8)
- COMMD9 (COMM domain containing 9)

Identifier: HGNC group 1557
